GO term: norepinephrine-epinephrine vasoconstriction involved in regulation of systemic arterial blood pressure
Species: Bos taurus
Database: Gene Ontology annotations
Description: A process that results in a decrease in the diameter of an artery during the norepinephrine-epinephrine response to decreased blood pressure.
Identifier: GO:0001994
Synonyms: noradrenaline-adrenaline vasoconstriction involved in regulation of blood pressure; norepinephrine-epinephrine vasoconstriction during blood pressure regulation
Parent terms: is a vasoconstriction; part of positive regulation of blood pressure by epinephrine-norepinephrine
Aspect: biological process
Evidence codes: ISS sequence or structural similarity

Genes annotated directly (1):
- ADRA1A (adrenoceptor alpha 1A): involved in, ISS
